regulation of collateral sprouting
Homo sapiens, Harmonizome dataset GO Biological Process Annotations 2023

Any process that modulates the frequency, rate or extent of collateral sprouting. (Gene Ontology, GO_0048670)

Link: http://amigo.geneontology.org/amigo/term/GO_0048670
Set type: biological process
Association: gene-biological process associations from curated gene annotations
Measurement: association by literature curation

Genes (8):
DCC, FGF13, BDNF, NGF, ULK1, SEMA4D, ULK2, PTPRS
